copper ion homeostasis
Dictyostelium discoideum, Gene Ontology annotations

Any process involved in the maintenance of an internal steady state of copper ions within an organism or cell.

Identifier: GO:0055070
Parent terms: is a monoatomic cation homeostasis; is a inorganic ion homeostasis
Aspect: biological process
Evidence codes: IBA biological aspect of ancestor; IEA electronic annotation

Genes annotated directly (1):
- commd1 (COMM domain-containing protein 1): involved in, IEA

Genes annotated directly: involved in, IBA (4):
- DDB_G0273235 (P-type ATPase)
- atp7a (P-type ATPase)
- DDB_G0273675 (P-type ATPase)
- DDB_G0269590 (P-type ATPase)
